microRNA set: programmed cell death (GO:0012501)
Species: Rattus norvegicus
Database: miEAA, GO Annotations indirect mature

microRNAs (1):
- rno-miR-193b-3p
